# chr17 30117079 30117160

Organism: Homo sapiens
Source: miEAA, miRBase Cluster precursor

microRNAs (2):
hsa-mir-3184 hsa-mir-423
